Organism: Schizosaccharomyces pombe
Source: PomBase single-locus phenotype annotations

Genes whose perturbation gives this phenotype (1):
- alg11 (GDP-Man:Man3GlcNAc2-PP-Dol alpha-1,2-mannosyltransferase Alg11): gmd3- (unknown, Not assayed or wild type, Substance quantification) PMID:11015724

Phenotype: normal galactose:mannose ratio in glycoprotein glycan
A phenotype in which the glycan moiety of a glycoprotein contains galactose and mannose residues in a normal (i.e. indistinguishable from wild type) ratio. In wild-type cells, glycoprotein glycans contain mannose and galactose residues in a 1:1.2 ratio, and the galactose residues are connected by alpha-1,2 linkages.
Identifier: FYPO:0004942
Parent terms: is a normal phenotype
